# Human enteric coronavirus 4408 full_polyprotein 1..7094

Organism: Homo sapiens
Source: Enrichr library Virus-Host PPI P-HIPSTer 2020
Set type: human proteins that interact, or are predicted to interact, with a virus or viral protein
Resource: http://phipster.org/

Genes (51):
- AHCY (adenosylhomocysteinase)
- APP (amyloid beta precursor protein)
- ARRB2 (arrestin beta 2)
- BAG3 (BAG cochaperone 3)
- BAIAP2L1 (BAR/IMD domain containing adaptor protein 2 like 1)
- BRCA1 (BRCA1 DNA repair associated)
- CBX5 (chromobox 5)
- CDK2 (cyclin dependent kinase 2)
- CHRNB1 (cholinergic receptor nicotinic beta 1 subunit)
- CSNK2A1 (casein kinase 2 alpha 1)
- EGFR (epidermal growth factor receptor)
- ELAVL1 (ELAV like RNA binding protein 1)
- EP300 (EP300 lysine acetyltransferase)
- ESR1 (estrogen receptor 1)
- FN1 (fibronectin 1)
- FYN (FYN proto-oncogene, Src family tyrosine kinase)
- GRB2 (growth factor receptor bound protein 2)
- GSK3B (glycogen synthase kinase 3 beta)
- HSPA4 (heat shock protein family A (Hsp70) member 4)
- HSPA5 (heat shock protein family A (Hsp70) member 5)
- HSPA8 (heat shock protein family A (Hsp70) member 8)
- ING4 (inhibitor of growth family member 4)
- LYN (LYN proto-oncogene, Src family tyrosine kinase)
- MACF1 (microtubule actin crosslinking factor 1)
- MLH1 (mutL homolog 1)
- MSN (moesin)
- NCK1 (NCK adaptor protein 1)
- NPM1 (nucleophosmin 1)
- PFAS (phosphoribosylformylglycinamidine synthase)
- PXN (paxillin)
- RB1 (RB transcriptional corepressor 1)
- RBL1 (RB transcriptional corepressor like 1)
- RBL2 (RB transcriptional corepressor like 2)
- SPTA1 (spectrin alpha, erythrocytic 1)
- SPTB (spectrin beta, erythrocytic)
- SPTBN2 (spectrin beta, non-erythrocytic 2)
- SPTBN5 (spectrin beta, non-erythrocytic 5)
- SQSTM1 (sequestosome 1)
- STAT1 (signal transducer and activator of transcription 1)
- STX6 (syntaxin 6)
- SUMO2 (small ubiquitin like modifier 2)
- TRIM28 (tripartite motif containing 28)
- UBC (ubiquitin C)
- UBD (ubiquitin like modifier D)
- VCAM1 (vascular cell adhesion molecule 1)
- VCP (valosin containing protein)
- YWHAB (tyrosine 3-monooxygenase/tryptophan 5-monooxygenase activation protein beta)
- YWHAG (tyrosine 3-monooxygenase/tryptophan 5-monooxygenase activation protein gamma)
- YWHAH (tyrosine 3-monooxygenase/tryptophan 5-monooxygenase activation protein eta)
- YWHAQ (tyrosine 3-monooxygenase/tryptophan 5-monooxygenase activation protein theta)
- YWHAZ (tyrosine 3-monooxygenase/tryptophan 5-monooxygenase activation protein zeta)
